Organism: Canis lupus familiaris
Source: Gene Ontology annotations
Aspect: biological process
Evidence codes: IEA electronic annotation

Genes annotated directly: involved in, IEA (5):
ACVR1 BMP7 NOG TBX2 TBX20

Further genes annotated to more specific terms (4):
- SNAI1 (snail family transcriptional repressor 1)
- SMAD4 (SMAD family member 4)
- NOTCH1 (notch receptor 1)
- ENG (endoglin)

GO term: endocardial cushion formation
The developmental process pertaining to the initial formation of an endocardial cushion. The endocardial cushion is a specialized region of mesenchymal cells that will give rise to the heart septa and valves.
Identifier: GO:0003272
Parent terms: is a anatomical structure formation involved in morphogenesis; part of endocardial cushion morphogenesis
Child terms with annotated genes: epithelial to mesenchymal transition involved in endocardial cushion formation (4); cell migration involved in endocardial cushion formation (1)
